Organism: Mus musculus
Source: Enrichr library Tabula Muris
Set type: marker genes of a cell type
Resource: https://tabula-muris.ds.czbiohub.org/

Genes (89):
Arhgef15 Btnl9 Calcrl Cd200 Cd300lg Cd34 Cd38 Cd93 Cdc42ep1 Cdh5 Chst2 Clec14a Col4a1 Dlc1 Ece1 Ednrb Egfl7 Ehd3 Ehd4 Emcn Eng Epas1 Esam Esm1 F2r
Fabp4 Fam167b Flt1 Flt4 Gimap4 Gimap5 Gimap6 Gng11 Gpihbp1 Heg1 Hspb1 Hspg2 Icam2 Ifi44 Igfbp3 Igfbp5 Irx3 Itprip Kank3 Elk3 Kdr Ltbp1 Meox1 Mmrn2 Myct1
Nherf2 Notch1 Npr1 Nrp1 Pbx1 Pde2a Pecam1 Plvap Plxnd1 Podxl Ptprb Ptprg Ptpru Ramp2 Ramp3 Rapgef4 Rasip1 Ripply3 Rnf144a Robo4 Rsad2 S1pr1 Sema3f Sh3bp5 Slc43a3
Snrk Sox18 Sox7 Tbxa2r Tcf4 Tek Thbd Tie1 Tm4sf1 Tmem204 Tmem88 Tnfsf10 Ushbp1 Vamp5

Gene set: Fenestrated Cell Kidney CL:0000666
